# Metaphyseal Irregularity

Organism: Homo sapiens
Source: Harmonizome dataset DisGeNET Gene-Phenotype Associations
Set type: phenotype
Association: gene-phenotype associations curated from genetic association studies
Measurement: genetic association by data aggregation from genome-wide association and other genetic association studies

Irregularity of the normally smooth surface of the metaphyses. (Human Phenotype Ontology, HP_0003025)

Genes (33):
- ACP5 (acid phosphatase 5, tartrate resistant)
- ARSB (arylsulfatase B)
- BGN (biglycan)
- CASR (calcium sensing receptor)
- CLCN5 (Cl-/H+ antiporter 5)
- COL2A1 (collagen type II alpha 1 chain)
- CYP27B1 (cytochrome P450 family 27 subfamily B member 1)
- CYP2R1 (cytochrome P450 family 2 subfamily R member 1)
- DDRGK1 (DDRGK domain containing 1)
- DYM (dymeclin)
- EFL1 (elongation factor like GTPase 1)
- EXOC6B (exocyst complex component 6B)
- FGFR3 (fibroblast growth factor receptor 3)
- FN1 (fibronectin 1)
- GPX4 (glutathione peroxidase 4)
- IARS2 (isoleucyl-tRNA synthetase 2, mitochondrial)
- KIF22 (kinesin family member 22)
- LPIN2 (lipin 2)
- MATN3 (matrilin 3)
- MMP9 (matrix metallopeptidase 9)
- NANS (N-acetylneuraminate synthase)
- NKX3-2 (NK3 homeobox 2)
- PCYT1A (phosphate cytidylyltransferase 1A, choline)
- PEX5 (peroxisomal biogenesis factor 5)
- PHEX (phosphate regulating endopeptidase X-linked)
- PTH1R (parathyroid hormone 1 receptor)
- RAB33B (RAB33B, member RAS oncogene family)
- SIK3 (SIK family kinase 3)
- SLC17A5 (solute carrier family 17 member 5)
- SLC34A3 (solute carrier family 34 member 3)
- SLC35D1 (solute carrier family 35 member D1)
- TONSL (tonsoku like, DNA repair protein)
- VDR (vitamin D receptor)

Link: https://www.disgenet.org/browser/0/1/0/C1838662
